NONMMUG038408
Mus musculus, miEAA, NPInter mature

microRNAs (27):
mmu-miR-135b-5p, mmu-miR-6339, mmu-miR-7239-3p, mmu-miR-5127, mmu-miR-6395, mmu-miR-193b-3p, mmu-miR-6386, mmu-miR-489-3p, mmu-miR-136-5p, mmu-miR-328-3p, mmu-miR-135a-5p, mmu-miR-296-5p, mmu-miR-340-5p, mmu-miR-183-5p, mmu-miR-293-5p, mmu-miR-292a-5p, mmu-miR-193a-3p, mmu-miR-377-3p, mmu-miR-361-5p, mmu-miR-342-3p, mmu-miR-493-3p, mmu-miR-425-5p, mmu-miR-6370, mmu-miR-7220-3p, mmu-miR-290a-5p,
mmu-miR-760-3p, mmu-miR-532-5p
